distal arthrogryposis type 2B2
Homo sapiens, Rat Genome Database disease ontology annotations

A distal arthrogryposis type 2B that has material basis in heterozygous mutation in the TNNT3 gene on chromosome 11p15.5.

Identifier: DOID:0111601
Synonyms: DA2B2; TNNT3-RELATED CONDITION
Parent terms: is a autosomal dominant disease; is a distal arthrogryposis type 2B
Evidence codes: IAGP association of genotype and phenotype

Genes annotated directly (1):
- TNNT3 (troponin T3, fast skeletal type): IAGP from OMIM; IAGP from ClinVar PMID:17576681; IAGP from ClinVar PMID:25741868; 1 more
